Myopus schisticolor: curated Gene Ontology annotations
Source: UniProt-GOA
Evidence codes: ISS sequence or structural similarity

mitochondrial inner membrane (cellular component, GO:0005743)
- MT-CYB (Cytochrome b): located in, ISS
